MYOF (Homo sapiens): relations recorded in MSigDB transcription factor motif sets

MYOF has its expression controlled by HNF1A; LEF1; ZEB1.